# Esmolol Action Pathway

Organism: Homo sapiens
Source: SMPDB, Enrichment Map gene sets

Genes (47):
SNTA1 CACNA2D2 KCNA5 KCND3 KCNJ2 ATP1B2 FXYD2 ATP1B3 KCNIP2 KCNE1 KCNJ4 CACNA1C CACNA1G ATP1B1 PRKACA CHRM2 KCNH2 ATP1A3 KCNK1 ATP1B4 CACNA1H KCNJ3 ABCC9 CACNB1 SLC8A1
ADRB1 SCN5A ATP1A2 ALG10B ATP1A1 RYR2 KCNJ8 ATP2A2 DLG1 TPM2 PLN KCNJ11 HCN4 KCNQ1 ABCC8 KCNE2 KCNJ5 ATP1A4 SNTB2 SNTB1 PRKAR1A TPM1

Identifier: SMP0000301
